RAF1
Homo sapiens, miEAA, miRTarBase mature

microRNAs (36):
- hsa-miR-4291
- hsa-miR-3682-5p
- hsa-miR-6516-3p
- hsa-miR-4534
- hsa-miR-497-5p
- hsa-miR-4660
- hsa-miR-6789-5p
- hsa-miR-4799-5p
- hsa-miR-486-3p
- hsa-miR-6780a-3p
- hsa-miR-8082
- hsa-miR-7-1-3p
- hsa-miR-23b-3p
- hsa-miR-125a-5p
- hsa-miR-186-5p
- hsa-miR-6085
- hsa-miR-19a-3p
- hsa-miR-7111-3p
- hsa-miR-4688
- hsa-miR-4310
- hsa-miR-6077
- hsa-miR-7-5p
- hsa-miR-6743-5p
- hsa-miR-3134
- hsa-miR-195-5p
- hsa-miR-19b-3p
- hsa-miR-520f-5p
- hsa-miR-6813-5p
- hsa-miR-3690
- hsa-miR-4254
- hsa-miR-6736-3p
- hsa-miR-6881-3p
- hsa-miR-16-5p
- hsa-miR-125b-5p
- hsa-miR-7157-5p
- hsa-miR-132-3p
